# positive regulation of protein acetylation

Organism: Homo sapiens
Source: Harmonizome dataset GO Biological Process Annotations
Set type: biological process
Association: gene-biological process associations from curated gene annotations
Measurement: association by literature curation

Any process that activates or increases the frequency, rate or extent of protein acetylation. (Gene Ontology, GO_1901985)

Genes (25):
ARID5A, ARRB1, BRCA1, BRD7, CAMK1, FOXP3, IL1B, KAT5, LIF, MAPK3, MUC1, NAP1L2, NFE2, NOS1, PAXIP1, PPARGC1A, RAPGEF3, RPS6KA4, RPS6KA5, RUVBL2, SNAI2, SOX4, TERF2IP, TGFB1, WBP2

Link: http://amigo.geneontology.org/amigo/term/GO:1901985
